Disease: Kidney Diseases, Cystic
Species: Homo sapiens
Database: Comparative Toxicogenomics Database
Identifier: MESH:D052177

Marker or mechanism genes (5):
- ANKS6 (ankyrin repeat and sterile alpha motif domain containing 6): PMID 23793029
- FAT4 (FAT atypical cadherin 4): PMID 18604206
- IFT80 (intraflagellar transport 80): PMID 17468754
- SDCCAG8 (SHH signaling and ciliogenesis regulator SDCCAG8): PMID 20835237
- TMEM67 (transmembrane protein 67): PMID 19508969

Therapeutic target genes (1):
- INS (insulin): PMID 9879822
